# hematopoietic stem cell

Organism: Danio rerio
Source: ZFIN single-gene phenotypes, by affected structure or process
Aspect: zebrafish anatomy

A stem cell from which all cells of the lymphoid and myeloid lineages develop, including blood cells and cells of the immune system.

Genes whose perturbation gives this phenotype (66):
- ackr5 (atypical chemokine receptor 5): (increased amount) ackr5<bns289/bns289> ZDB-PUB-200825-9; (increased amount) ackr5<bns289/bns289>; la2Tg; s896Tg ZDB-PUB-200825-9
- adtrp1 (androgen dependent TFPI regulating protein 1): (decreased amount) is5Tg; zf289Tg + MO1-adtrp1 ZDB-PUB-170908-11; (decreased amount) WT + MO1-adtrp1 ZDB-PUB-170908-11
- cbl (Cbl proto-oncogene): (cell population proliferation increased occurrence) cbl<rj32/rj32> (TU) ZDB-PUB-150625-8
- cdkn2aip (CDKN2A interacting protein): (decreased amount) cdkn2aip<cas009/cas009> ZDB-PUB-170419-3; (decreased amount) TU + MO1-cdkn2aip ZDB-PUB-170419-3
- chtf18 (CTF18, chromosome transmission fidelity factor 18 homolog (S. cerevisiae)): (mislocalised) TL + MO1-chtf18 ZDB-PUB-250304-3
- cpsf1 (cleavage and polyadenylation specific factor 1): (decreased amount) cpsf1<zdfI8a12/zdfI8a12> (AB) ZDB-PUB-110221-22
- ddx46 (DEAD-box helicase 46): (decreased amount) ddx46<hi2137Tg/hi2137Tg> ZDB-PUB-130605-3; (decreased distribution) ddx46<hi2137Tg/hi2137Tg> ZDB-PUB-130605-3
- dkc1 (dyskerin pseudouridine synthase 1): (decreased amount) WT + MO1-dkc1 ZDB-PUB-120203-6
- dlc (deltaC): (decreased amount) dlc<tit446/tit446> ZDB-PUB-110613-31
- dld (deltaD): (decreased amount) WT + MO2-dld ZDB-PUB-110613-31
- dnmt1 (DNA methyltransferase 1): (decreased distribution) dnmt1<rj794/rj794> (TU) ZDB-PUB-150418-1; (decreased distribution) WT + MO7-dnmt1 ZDB-PUB-150418-1; (decreased distribution) WT + MO4-dnmt1 ZDB-PUB-150418-1
- drc9 (dynein regulatory complex subunit 9): (decreased amount) WT + MO1-drc9 ZDB-PUB-140513-54
- emilin1a (elastin microfibril interfacer 1a): (decreased amount) la2Tg + MO1-emilin1a ZDB-PUB-110524-32
- etv5a (ETS variant transcription factor 5a): (decreased amount) TU + MO5-etv5a + MO5-tp53 ZDB-PUB-131112-9; (decreased amount) TU + MO6-etv5a ZDB-PUB-131112-9; (decreased amount) TU + MO5-etv5a ZDB-PUB-131112-9
- etv6 (ETS variant transcription factor 6): (increased amount) WT + MO1-etv6 ZDB-PUB-141005-5; (decreased amount) WT + MO1-etv6 ZDB-PUB-141005-5; (decreased amount) WT + MO2-etv6 ZDB-PUB-141005-5; 1 more
- g6pc3 (glucose-6-phosphatase catalytic subunit 3): (decreased amount) WT + MO1-g6pc3 ZDB-PUB-170624-8
- gba1 (glucosylceramidase beta 1): (mislocalised) WT + MO2-gba1 ZDB-PUB-141019-3
- gfi1b (growth factor independent 1B transcriptional repressor): (decreased amount) la2Tg + MO1-gfi1b ZDB-PUB-120927-6
- hlx1 (H2.0 like homeo box 1): (decreased amount) s843Tg + MO1-hlx1 ZDB-PUB-180808-9; (decreased amount) TU + MO1-hlx1 ZDB-PUB-180808-9; (decreased amount) cz2010Tg + MO1-hlx1 ZDB-PUB-180808-9
- ifng1 (interferon gamma 1): (decreased amount) la2Tg; s896Tg + MO1-ifng1 ZDB-PUB-141210-5
- ifngr1 (interferon gamma receptor 1): (decreased amount) ifngr1<s986/s986>; la2Tg; s896Tg ZDB-PUB-141210-5; (decreased amount) ifngr1<s987/s987>; la2Tg; s896Tg ZDB-PUB-141210-5
- ikzf1 (IKAROS family zinc finger 1 (Ikaros)): (cell population proliferation decreased occurrence) ikzf1<zf3330/zf3330> ZDB-PUB-190913-5; (positive regulation of cell migration disrupted) ikzf1<zf3330/zf3330> ZDB-PUB-190913-5
- irf4a (interferon regulatory factor 4a): (cell population proliferation decreased occurrence) irf4a<zf3333/zf3333>; cq28Tg; nz117Tg ZDB-PUB-190913-5
- ism1 (isthmin 1): (decreased amount) AB + MO3-ism1 ZDB-PUB-180515-11
- itga4 (integrin subunit alpha 4): (maintenance of location decreased occurrence) itga4<cas010/cas010>; cq52Tg ZDB-PUB-181127-18; (maintenance of location decreased occurrence) itga4<cas005/cas005>; cq52Tg ZDB-PUB-181127-18
- jam3b (junctional adhesion molecule 3b): (absent) jam3b<sa37/sa37> ZDB-PUB-191220-3; (decreased distribution) jam3b<sa37/sa37>; la2Tg; s896Tg ZDB-PUB-191220-3
- klf6a (KLF transcription factor 6a): (decreased distribution) klf6a<ioz102/ioz102> ZDB-PUB-170815-11; (decreased amount) klf6a<ioz102/ioz102> ZDB-PUB-170815-11
- ltv1 (LTV1 ribosome biogenesis factor): (cell population proliferation decreased process quality) ltv1<swu54/swu54>; ioz1Tg (TU) ZDB-PUB-211026-10
- marchf2 (membrane-associated ring finger (C3HC4) 2): (decreased amount) la2Tg + MO1-marchf2 ZDB-PUB-110524-32
- max (myc associated factor X): (decreased amount) la2Tg + MO1-max ZDB-PUB-110524-32
- mcm10 (minichromosome maintenance 10 replication initiation factor): (cell population proliferation decreased occurrence) s843Tg + MO2-mcm10 ZDB-PUB-230713-37; (decreased amount) AB + MO2-mcm10 ZDB-PUB-230713-37
- mir142a (microRNA 142a): (decreased amount) AB + MO1-mir142a ZDB-PUB-131121-28
- myb (MYB proto-oncogene, transcription factor): (increased accumulation ventral wall of dorsal aorta) myb<hkz3/hkz3>; la2Tg ZDB-PUB-110823-20
- myef2 (myelin expression factor 2): (decreased amount) WT + MO3-myef2 ZDB-PUB-120718-42
- naca (nascent polypeptide associated complex subunit alpha): (decreased amount) AB + MO3-naca ZDB-PUB-150929-13; (absent) naca<t30953/t30953> ZDB-PUB-150929-13; (decreased amount) naca<t30953/t30953> ZDB-PUB-150929-13; 2 more
- ncor2 (nuclear receptor corepressor 2): (decreased amount) la2Tg + MO1-ncor2 ZDB-PUB-110524-32
- nipblb (NIPBL cohesin loading factor b): (canonical Wnt signaling pathway increased occurrence) la2Tg + MO3-nipblb ZDB-PUB-190113-12
- nos1 (nitric oxide synthase 1 (neuronal)): (decreased amount) WT + MO2-nos1 ZDB-PUB-090526-18; (decreased amount) WT + MO1-nos1 ZDB-PUB-090526-18
- npas4l (neuronal PAS domain protein 4 like): (decreased amount) npas4l<sm0/sm0> ZDB-PUB-111205-10; (absent) npas4l<s5/s5> ZDB-PUB-111205-10
- pdcd2 (programmed cell death 2): (absent) WT + MO2-pdcd2 ZDB-PUB-120718-38
- ptger2a (prostaglandin E receptor 2a (subtype EP2)): (decreased amount) WT + MO1-ptger2a + MO2-ptger2a ZDB-PUB-070629-5
- ptger4a (prostaglandin E receptor 4 (subtype EP4) a): (decreased amount) WT + MO1-ptger4a + MO2-ptger4a ZDB-PUB-070629-5
- ptgs1 (prostaglandin-endoperoxide synthase 1): (decreased amount) WT + MO1-ptgs1 + MO2-ptgs1 ZDB-PUB-070629-5
- ptgs2a (prostaglandin-endoperoxide synthase 2a): (decreased amount) WT + MO1-ptgs2a + MO2-ptgs2a ZDB-PUB-070629-5
- ptpn6 (protein tyrosine phosphatase non-receptor type 6): (decreased amount) ptpn6<hu12408/hu12408> (TL) ZDB-PUB-230117-7
- pttg1ipb (PTTG1 interacting protein b): (decreased amount) la2Tg + MO1-pttg1ipb ZDB-PUB-110524-32
- rab5c (RAB5C, member RAS oncogene family): (decreased distribution) WT + MO4-rab5c ZDB-PUB-200422-79
- rad51 (RAD51 recombinase): (decreased amount) rad51<sa23805/sa23805> ZDB-PUB-170518-5
- rpl5a (ribosomal protein L5a): (decreased amount) AB + MO1-rpl5a ZDB-PUB-160311-5
- rps19 (ribosomal protein S19): (decreased amount) rps19<zf556/zf556> ZDB-PUB-140728-17
- runx1 (RUNX family transcription factor 1): (decreased amount) WT + MO1-runx1 ZDB-PUB-070625-20; (aplastic) zf188Tg + MO9-runx1 ZDB-PUB-120207-11
- sart3 (spliceosome associated factor 3, U4/U6 recycling protein): (increased amount) sart3<sm471/sm471>; la2Tg ZDB-PUB-211007-2; (apoptotic process increased process quality) sart3<sm471/sm471>; la2Tg ZDB-PUB-211007-2; (cell population proliferation decreased process quality) sart3<sm471/sm471>; la2Tg ZDB-PUB-211007-2
- smox (spermine oxidase): (decreased amount) la2Tg + MO1-smox ZDB-PUB-110524-32
- socs1a (suppressor of cytokine signaling 1a): (increased amount) WT + MO1-socs1a ZDB-PUB-110425-8
- sufu (suppressor of fused homolog (Drosophila)): (decreased amount) la2Tg + MO5-sufu ZDB-PUB-110524-32
- tal1 (T-cell acute lymphocytic leukemia 1): (apoptotic) hkz07tTg; s843Tg + MO7-tal1 ZDB-PUB-130927-27; (decreased amount) WT + MO7-tal1 ZDB-PUB-130927-27
- tbl3 (transducin beta like 3): (decreased amount) WT + MO1-tbl3 ZDB-PUB-120605-3; (decreased amount) WT + MO2-tbl3 ZDB-PUB-120605-3
- tfec (transcription factor EC): (decreased amount) tfec<ug103/ug103> ZDB-PUB-160713-4
- tgfb1b (transforming growth factor, beta 1b): (decreased amount) tgfb1b<zf2126/zf2126> ZDB-PUB-170624-8; (decreased amount) tgfb1b<zf2126/zf2126>; zf2072Tg; zf2128Tg ZDB-PUB-170624-8; (decreased amount) tgfb1b<zf2126/zf2126>; zf2128Tg ZDB-PUB-170624-8
- tnnt2a (troponin T type 2a (cardiac)): (decreased amount) tnnt2a<unspecified/unspecified> ZDB-PUB-090526-18
- urb2 (URB2 ribosome biogenesis homolog): (decreased amount) urb2<cq42/cq42> ZDB-PUB-180223-60; (decreased amount) urb2<cq43/cq43> ZDB-PUB-180223-60; (cell population proliferation decreased occurrence) urb2<cq42/cq42>; zf2136Tg ZDB-PUB-180223-60
- vcam1b (vascular cell adhesion molecule 1b): (maintenance of location decreased occurrence) vcam1b<cas011/cas011> ZDB-PUB-181127-18
- vhl (von Hippel-Lindau tumor suppressor): (increased amount) vhl<hu2081/+>; vhl<hu2117/+>; la2Tg ZDB-PUB-090324-15; (increased amount) vhl<hu2081/+>; vhl<hu2117/+> ZDB-PUB-090324-15
- wnt16 (wingless-type MMTV integration site family, member 16): (absent) WT + MO1-wnt16 + MO2-wnt16 ZDB-PUB-110613-31
- wnt9a (wingless-type MMTV integration site family, member 9A): (mitotic G1 phase arrested) s843Tg; w141Tg + MO2-wnt9a ZDB-PUB-161103-1
- zbtb17 (zinc finger and BTB domain containing 17): (decreased amount) zbtb17<t20463/t20463> ZDB-PUB-170308-8

Identifier: ZFA:0009014
Synonyms: hemopoietic stem cell; HSC
Parent terms: is a anatomical entity; is a multi fate stem cell; part of hematopoietic system
